Transcription factor: GRHL3 (grainyhead like transcription factor 3)
Species: Homo sapiens
Database: TransmiR v3, ChIP-seq

Level 1: binding at a predicted promoter (11):
hsa-mir-10396a, hsa-mir-12136, hsa-mir-1302-10, hsa-mir-3648-2, hsa-mir-4477a, hsa-mir-4477b, hsa-mir-663a, hsa-mir-6859-2, hsa-mir-8078, hsa-mir-8089, hsa-mir-92b

Level 2: binding at a promoter supported by high-throughput data (2):
hsa-mir-4485, hsa-mir-6859-3
